# macrophage migration inhibitory factor receptor complex

Organism: Bos taurus
Source: Gene Ontology annotations
Aspect: cellular component
Evidence codes: IBA biological aspect of ancestor; IEA electronic annotation

A protein complex that binds macrophage migration inhibitory factor. Comprises CD74 and CD44 cell surface proteins.

Genes annotated directly (2):
- CD44 (CD44 molecule): part of, IEA; IBA
- CD74 (CD74 molecule): part of, IEA

Identifier: GO:0035692
Parent terms: is a signaling receptor complex
